positive regulation of sodium ion transmembrane transporter activity
Mus musculus, Gene Ontology annotations

Any process that activates or increases the frequency, rate or extent of sodium ion transmembrane transporter activity.

Identifier: GO:2000651
Synonyms: positive regulation of sodium transporter activity
Parent terms: is a positive regulation of ion transmembrane transporter activity; is a positive regulation of sodium ion transmembrane transport; is a regulation of sodium ion transmembrane transporter activity
Child terms with annotated genes: positive regulation of sodium:proton antiporter activity (2); positive regulation of P-type sodium:potassium-exchanging transporter activity (1); positive regulation of voltage-gated sodium channel activity (4)
Aspect: biological process
Evidence codes: IMP mutant phenotype; ISO sequence orthology; ISS sequence or structural similarity

Genes annotated directly (3):
- Cnksr3 (Cnksr family member 3): acts upstream of or within, IMP PMID:22851176
- Wnk2 (WNK lysine deficient protein kinase 2): involved in, ISO
- Wnk3 (WNK lysine deficient protein kinase 3): involved in, ISS; ISO

Further genes annotated to more specific terms (7):
- Kif5b (kinesin family member 5B)
- Dnm2 (dynamin 2)
- Tesc (tescalcin)
- Chp1 (calcineurin-like EF hand protein 1)
- Fgf13 (fibroblast growth factor 13)
- Gper1 (G protein-coupled estrogen receptor 1)
- Scn1b (sodium channel, voltage-gated, type I, beta)
